PI16 (Homo sapiens): relations recorded in MSigDB transcription factor motif sets

PI16 has its expression controlled by ELF1; HAND1; NF1; NFE2L1; ZIC2.